Organism: Homo sapiens
Source: Enrichr library DisGeNET
Set type: genes associated with a disease
Resource: https://www.disgenet.org

Genes (32):
ABO, ACKR1, AIM2, APBB1IP, BCO2, CADM3, CADM3-AS1, CHRM3, COMMD10, CR1, DPY30, EFCAB13, FCER1A, FRMD6, IL18, IL38, IL6R, ITPR1, LINC01548, MDGA2, NLRC4, OR10J1, RIN2, SERPINE2, SLC30A6,
SORBS2, SPAST, SRD5A2, SURF4, TC2N, VPS13D, WT1

Gene set: Soluble Interleukin 6 Receptor Measurement
